# Kidney Function - Distal Convoluted Tubule

Organism: Homo sapiens
Source: SMPDB, Enrichment Map gene sets

Genes (18):
- AQP2 (aquaporin 2)
- AQP3 (aquaporin 3 (Gill blood group))
- ATP1A1 (ATPase Na+/K+ transporting subunit alpha 1)
- ATP1A2 (ATPase Na+/K+ transporting subunit alpha 2)
- ATP1A3 (ATPase Na+/K+ transporting subunit alpha 3)
- ATP1A4 (ATPase Na+/K+ transporting subunit alpha 4)
- ATP1B1 (ATPase Na+/K+ transporting subunit beta 1)
- ATP1B2 (ATPase Na+/K+ transporting subunit beta 2)
- ATP1B3 (ATPase Na+/K+ transporting subunit beta 3)
- ATP1B4 (ATPase Na+/K+ transporting family member beta 4)
- ATP4A (ATPase H+/K+ transporting subunit alpha)
- ATP4B (ATPase H+/K+ transporting subunit beta)
- CLCNKA (chloride voltage-gated channel Ka)
- FXYD2 (FXYD domain containing ion transport regulator 2)
- REN (renin)
- SLC12A3 (solute carrier family 12 member 3)
- SLC8A1 (solute carrier family 8 member A1)
- TRPV5 (transient receptor potential cation channel subfamily V member 5)

Identifier: SMP0121012
